rRNA (cytosine-C5-)-methyltransferase activity
Candida albicans SC5314, Gene Ontology annotations

Catalysis of the transfer of a methyl group from S-adenosyl-L-methionine to cytosine to form 5-methylcytosine in small subunit ribosomal RNA.

Identifier: GO:0009383
Parent terms: is a C-methyltransferase activity; is a rRNA (cytosine) methyltransferase activity
Aspect: molecular function
Evidence codes: IBA biological aspect of ancestor

Genes annotated directly (2):
- CAALFM_CR02030CA (rRNA (cytosine-C5-)-methyltransferase): enables, IBA
- CAALFM_CR04170WA (rRNA (cytosine-C5-)-methyltransferase): enables, IBA
